Set: TG(20:1(11Z)/22:1(13Z)/24:1(15Z))
Species: Homo sapiens
Database: Harmonizome dataset HMDB Metabolites of Enzymes
Link: http://www.hmdb.ca/metabolites/HMDB50550
Set type: metabolite
Association: protein-metabolite associations by manual literature curation
Measurement: association by literature curation

Genes (34):
APOA1, APOA4, APOA5, APOB, APOC3, APOE, CD36, CEL, CES1, CETP, CPT1A, CPT1B, CPT2, DGAT1, DGAT2, LIPA, LIPC, LIPE, LIPF, LIPG, LPL, MGLL, MOGAT1, MOGAT2, MOGAT3,
MTTP, P4HB, PLB1, PNLIP, PNLIPRP1, PNLIPRP2, PNPLA3, PNPLA4, SLC27A1
